Organism: Homo sapiens
Source: Harmonizome dataset Roadmap Epigenomics Histone Modification Site Profiles (part 2 of 2)
Set type: histone modification site profile
Association: gene-histone modification site profile associations by modification of histone near gene in cell or tissue
Measurement: histone DNA-binding by ChIP-seq

Genes, continued:
MAP3K13 HPCA PARD6A CHD8 PRSS12 GIN1 LYRM2 DRD2 ENHO KIAA1549 E2F1 RNF111 HSDL2 ADORA1 MIR564 KIT PPM1L YWHAH-AS1 MIR4787 CEP63 MMP24 EEF1A2 ERP44 ZNF615 GSAP
ROPN1L SENP1 KCNQ5 CACFD1 MRRF ERCC4 RSPH3 ZIC3 PICK1 LEPROTL1 AP3B2 CYP1A1 SEC14L4 PUS3 ANKMY2 SNRNP200 GREM1 PSMC5 CDC42BPB RTRAF PRELID3A EFCAB6 TRNAU1AP RUFY2 ADARB1
SRRM1 MACROD2 ORC4 PLOD3 RYR2 CA11 NSFL1C ZNF878 MYO7A PGAP6 ACO1 LGALS17A HDHD2 MIR100HG THADA NAE1 GSPT1 ANTXR1 ZFP28 DNAJC28 ARAF ABLIM2 PRTFDC1 ZBTB39 LMF2
RAD17 FOXI3 NODAL TRHDE LANCL2 USP3 PLAT ZNF446 CYBRD1 RAB4B-EGLN2 TGM5 RAPGEF5 BIN2 GIMAP2 SLC2A13 LIPG OLFM4 CAPN10 POLR1C SMG5 CHMP4A TMEM143 CDK5R2 ZNF428 STXBP5L
SCN9A MACO1 MRPS14 GLT8D1 TNFAIP1 DMRTA2 SCUBE1 TXN CCDC191 CEP55 ZMAT3 ZNF564 DENND5A TRAP1 TAF1D KIF1A MAN1C1 HERC1 MICAL2 PBRM1 UVSSA ZNF512 SLAMF1 CCDC110 XRCC3
BTN3A2 CDK18 ERICH5 SCGB1A1 FBXO41 MBTD1 HDAC6 DALRD3 DRC5 PYCR2 MIR1915HG CX3CL1 GRK3 TRPV3 REC8 CAPS2 NLRC3 TUBGCP4 PPIL3 COA4 CFAP95 MIR3684 CCDC63 TPR LOC100132356
SFMBT1 ST8SIA6 WDR18 MIR4536-1 RHOF CASTOR1 SLC10A1 REEP3 ITGB1BP1 TOPBP1 CNIH3 VTI1A EIF1AD FBXO32 MRPL3 SGO1 TMEM98 ZNF287 RNF40 ZNF573 MOGAT1 TSFM SLC7A6OS PAQR9 RWDD4
RAMP2 ZNF793 AP1AR SDSL FAM111B PLCD4 MAT2B ACER2 MSRB3 TMIE MMUT MITF LAMP1 CDHR5 ZNF621 WDR5B GABRA2 SWI5 SEZ6 C1QL1 IFT27 AXDND1 NUDT19 RBM34 MCTP1
MRPL21 RAD54B LARGE1 TADA2A ZNF480 GLI1 SCN3B SMIM11 HAND2-AS1 TEPSIN BBS9 ANKK1 ERC1 ABCA15P SOCS1 OPA1 TOM1L2 BEAN1 KRTAP10-4 AMBP GRIPAP1 ZNF616 ING5 CLDN5 GLRX3
ABITRAM TBXA2R RRM2B PBX3 THAP6 PFDN2 ARRDC4 ADPRM TMEM52 SHBG LOC100287015 GPRC5C PRPF38A NGLY1 RDH16 C21orf58 PSAT1 GALC S1PR4 ANKRD27 TRAPPC11 TMEM126A CD8A CELSR2 PWP1
ACOX1 S1PR5 CNIH4 ADGRV1 TEAD4 ZNF829 AP4M1 IFT52 FAM135B SLC34A2 LIN52 MRPS25 COPS7A MGAT2 SCAND3 ZNF260 SPATA17 USP49 PRIMA1 PANX2 EFHC1 CAVIN2 POPDC3 CTSZ FGFBP2
HTR7 DCTN4 THAP9 RAB27A TMEM217 SUV39H1 CTSF PRAF2 AK7 DTL STK11IP JRKL PDZD11 DROSHA WFDC3 NPY5R KIAA1614 GPM6B EPSTI1 NDNF TMEM132E MELK RAET1L ANKEF1 DLEC1
TONSL ARL5C ESR2 ZNF252P-AS1 ASPM TPGS2 MNS1 ZNF500 PHOX2A PHF20L1 ADAP2 STK32B DPM1 C2orf69 ZNF582 NDUFA13 CCDC83 CDPF1 NOL7 KLHL26 FYRD1 CDK17 P3H2 SPNS3 DNMT3B
KIAA1143 WDHD1 CALML4 ZNF708 NTNG2 CHRNB4 USP42 PLAAT2 GABRB2 HAUS6 AHCTF1 NECTIN3 MZT1 CENPH DRAM2 SMAD9 DAO COPZ2 TIMM9 SAP18 LOXL4 CMAHP TUBA8 PKP3 CCNG1
LHPP VPS16 RAD51AP2 SLC19A2 IKBKB ARB2A MAPDA ZBP1 ZFAND3 ABHD6 ANAPC13 PALM2AKAP2 LINC02897 DUS2 MINDY3 CPEB3 BUD23 DOK5 LEFTY1 APBA1 PRUNE2 TAF9 CA13 SFR1 MIR4756
SLC26A11 SLC13A3 SEMA6C JMJD1C SCNN1G PLPPR5 CCNYL1 RRP9 GSDMD ASNSD1 ZNF853 LRFN4 SCYL1 ZNF544 EIF3J HIVEP3 CLOCK RPS13 SUGP1 ASPNAT NDUFAF6 SPECC1 NDUFAF2 WWC2-AS2 DENND6B
PRR11 SLC2A10 XDH GGT5 P3H1 PEG10 MIR1306 COLEC12 PAFAH1B3 CENPW HACD1 MT1G HS1BP3 ODF2 AASDH RAB3C NETO2 ARHGEF7 KRTAP16-1 VMP1 PPP1R3E TTPAL NOD2 MIR484 MIR155HG
C1RL-AS1 SNORA14B DNAAF10 RGS7BP PIGU TNFRSF8 PUM1 COL12A1 C1QTNF1 NRGN ADCY2 TMED1 CFAP157 EVC2 ELOVL3 NIPSNAP1 TP53BP2 GBP4 ZC3HAV1L NRP2 ERICH3 C11orf65 MTX3 MIRLET7A1 OSM
PRCP SKAP1 IL27RA SNORA9 SARM1 MEOX2 AGA GUCA2B PTPRM ANKS1B RBM12B-AS1 SBK1 FBXO2 ANKRD44 NDC80 SNORD86 CHUK ARFRP1 ASCL1 C1RL MCCC1 DDX60L RFXANK ZFP64 MRPS28
UNC5A LYAR PNLIPRP1 THNSL1 ATRAID ENY2 WIPI1 TRAF6 CTTNBP2 LZIC DRG2 MAP3K21 AGAP3 HAUS4 DHFR RNF168 WDR55 DDX52 SLC38A6 RPS6KC1 DPEP2 HDHD5-AS1 ST8SIA5 PDGFD C1QTNF4
MICALL2 PNMA8A ALKBH4 HAL LINC00472 CA8 HNF1B TLCD3A MCM3 CCDC93 MRPL9 GRIN1 AGO3 GAS2L2 RASSF8 RINL LRRTM1 MAN2B2 COMMD6 SEC11C CHTF8 H2AC15 MST1L PORCN RRAGC
PIEZO2 ENPP1 MMAA ULK4 QSER1 SYT3 CCDC180 SMC6 IFT43 FOXP2 DESI1 EML3 MEX3B LINC00574 MYEOV DGCR6L ZNF277 ART5 CACYBP ENTR1 NICOL1 MIR4732 RPL12 ZC3H4 ANGEL1
C17orf58 SUPT7L RPS15 SCPEP1 NTAN1 NUP107 TLR4 HHIP SCN8A RAC2 ANKZF1 PCCA PLAG1 TNPO3 ANKRA2 ERICH6 PRXL2B LOC148413 MIER3 ITGA2B SSBP2 GPAT3 MATCAP2 WASHC2C KLHL35
DNER ALKAL1 PLIN3 PIAS3 NUP133 AGPAT4 PRDM14 PLD1 CCNI NBR2 VPS35L TBX5 TBCK UBE2K LRRC8B TWIST2 CCRL2 PPME1 COBL METTL1 BAIAP3 SORBS1 RBM19 PRKAR1A SUCLG2
COX10 H2BC9 BTNL8 EML6 MIR4278 ZNF343 SNTG2 GINS3 INPP5J COCH PHKG1 CYTH3 ASB6 TCAIM LLGL1 PYGL SHCBP1 ISG20 ARHGAP19-SLIT1 CD302 ATP11A H2BC17 ADIRF IFI44L TRAF7
BMP8A TATDN3 ESYT1 PIK3AP1 C22orf23 FLT1 CSTF1 PWWP2A HEATR5B CIT SF3A2 PTENP1 LDLRAD4 ADAMTS6 AGO4 CHCHD7 TEN1-CDK3 GSPT2 MIR3917 SDK1 CIMIP2B DKK2 ATP8B2 SNORD102 ZNF639
TFB1M ADPRH C6orf120 RNF103 BCL2L12 EPB41L5 ESPNP M6PR C19orf44 B3GALT2 KCNG3 RAB31 ZNF292 AREL1 ZNF791 HR ADK DDIT4L TUFM ATP1B2 TCEAL1 ARHGAP20 ARAP1 IFT70A ARL4A
NUP93 SERP2 KCNE1 RNF181 RPL7A CLN5 GPR55 TLR1 LRRC8C-DT TM4SF5 SEC14L1 ASTL DLG4 DCTPP1 PSMC3IP NECAB1 SCN5A FMOD SCN1B RPS12 KIF6 RAX KLHL38 EYA4 TSPAN16
UBE2R2 MARCHF4 MIR4434 SKP2 SS18 LOC344967 HSD3B7 MOXD1 CABYR LINC01600 IRAK2 RAB28 H1-10 CDYL2 ZSCAN23 ULBP1 LRRC3B LOC100288974 GHR UQCR10 LOC100129917 MIR1225 TMTC2 GEMIN8P4 SCARNA16
OSGIN1 LGALSL MAMSTR ZNF322 ALPI LRCH4 NIT1 TMEM273 ZNF518B SGCE PITPNB MYO1G CMTM2 COL28A1 IRAK1BP1 PARP11 DMAP1 BMPR2 MIR4651 UROD ZBTB47 EOGT TMEM256-PLSCR3 GTF2IRD1 ZNF700
POFUT4 RMND5B ACOT4 UCN CDKL4 SELENOW TYW5 DIS3L2 SNORA13 CHIC2 LRRC34 ITSN2 CTNND2 ADAMTSL1 TRPA1 PIP4K2A MAD2L1 ALDH1A3 WT1-AS SLCO3A1 DDX46 WAC PELI2 SYNE3 PFKFB4
MAST2 CFAP251 ZNF594 PRNP ADAMTS3 CD1D ARL2 PAX1 PTPDC1 HDDC2 TEDC2 ZNF670-ZNF695 ATG3 PLEKHF1 STEAP4 NOL8 CDCA5 LRRTM2 ADAMTS9 OXCT1 PAXIP1 FASTKD2 TRMT5 MAK16 RANGRF
RCN1 PRMT7 MEF2A MAF LZTFL1 PDZK1 MCM8 BTBD10 L2HGDH ENTPD5 PON3 POLL SFXN5 ALKBH1 GABPB1 SPAST BDNF-AS GNA14 CFDP1 LOC441242 NPB QTRT2 PLRG1 CLINT1 ABCA17P
FLYWCH2 NACC2 PSMC4 MVK ZBTB14 AP1S2 SNX14 FAM151A MRPL50 CSNK1G1 ISLR2 STK17B SLC12A2 DMAC2L RHBG ANKRD18B ZIK1 OSR2 NUP214 GAR1 SRSF11 DACT3 RNF141 FAM32A MIR144
ZNF83 TRPC3 TMEM163 RTN2 ZCCHC12 PPP1R42 CCDC86 PUS7L NXPH1 DIPK1A CLDN15 SPRYD7 OAZ3 LOC100131347 VGLL3 SLC7A5 RAB30 ZNF2 PALB2 AKR7A2 CDHR2 ARSL SORCS1 CCT7 PTGR2
PNPLA3 UCHL1 MRPL11 BOLA3 WDFY2 SUGT1P3 ALX1 RGMA ZNHIT1 ARHGAP12 PAK6-AS1 TUBA1C PTPA TOMM40 JAM3 DOCK11 LOC286189 GRIA4 NDUFAF4 HYI GLRX SLC25A5-AS1 CASC2 CDCA7 P2RX6P
RNF138P1 CD99P1 APBB2 C8orf48 ZKSCAN4 OAS1 DDHD2 KPNA5 RSPRY1 PRKCH ABCA3 LINGO3 PON2 NDUFB11 TMEM126B SNORD19 FOXL2 ZNF772 SLC22A31 PGCKA1 ELMO3 MCF2L2 SYT6 KATNB1 ADAM23
HEXA CHLSN OSBPL6 STAG3 ZNF624 SOWAHC CENPQ DMXL2 PLCXD1 LDOC1 NEUROG3 GRB14 GSX1 WDR45 C2CD4B BOLL L3MBTL3 GSTO2 MIR326 CANX MIR4519 OSCP1 CEP112 ILDR1 CCDC28A
IFT22 IL34 TYK2 NABP1 RMC1 IGFL4 PSIP1 ARL2-SNX15 TSPAN12 ZBTB41 WFDC10B KIF26B C8orf44 ZNF341 SMARCD1 SNORA51 PPP1R12A TUBB3 TNFRSF18 ATG4C ADAMTS16 CFAP52 UTP4 KANK4 KCNIP3
MIR4289 CYP2D6 MEOX1 DBF4 TOMM5 CYP51A1 SNORA5B SFI1 GLS2 TECPR1 TRIM45 RBM48 ENPP5 CPA2 ZNF337 STRIP2 ESRRG GSTP1 GARIN5A TSC22D1 POLQ WRN TOX4 RDM1 SYT13
KCNMA1 ZNF749 IGF2BP3 KCNB2 BCL3 RAB6B GREB1L HAVCR1 CKM FLJ33534 PGBD4 DNAH14 MIR641 ZBTB21 ASCC2 VWA1 PRKAA2 ZNF358 ACYP1 DPCD CCDC14 LOC100507634 TCF25 KIF18B DORIP1
CHMP1A ASMT ZNF695 CACNA1C ZNF204P FHIT NWD1 SYNPO2 PPP2R3B TTLL3 SDHAF4 TMEM60 KLC3 ABAT CEBPZ ATXN3 CHD6 ATP5MC2 TIMM29 INSYN2A LACC1 SEH1L FGD6 BROX F3
CUL2 LGALS8-AS1 FUT3 FNBP4 ALG5 SLC35D3 CLK2 LIME1 VAV2 SNORA31 B3GNT3 NEURL1 ZNF576 ANO10 FLVCR2 BCO1 KIF16B DSG2 DUOX1 TIGD2 PHOSPHO2 GRM8 PLXNC1 ZSCAN25 GCC1
TAGLN3 TEKT3 PAIP2B DHTKD1 BRF1 PDZK1IP1 LGR5 ATXN2L ZNF133 SIL1 LINC00612 NDST3 POLR3D CMTM8 EIF2AK2 APLN ERMARD DCLRE1C DUSP23 AAGAB STX16 TNFSF14 DENND1C FADS6 OIP5
SNORD58B H2AC14 ASXL2 MIF MARK1 CPNE9 BMP2 TMEM86B FAAP24 MIR648 FBXL18 LSM3 C9orf78 IP6K1 RORC SHISAL2A MRPL2 ST3GAL5 SLC7A4 PI3 BAX ZFP3 PROK2 C2CD4C RHPN1
RRAGD BRF2 DNAH8 COPA RPP40 CYB5R2 INSR TM6SF2 PPP1R36 RCBTB1 RTN1 CDRT15P3 OXLD1 BRAP KCNK3 P4HTM SLC35B3 CAMK2D HELQ TXNL1 VPS33A ZNF141 CACNB4 CTDSPL ASB7
AFG1L ELMOD2 CRADD TAF4B MSC TPST1 PHLDB1 SUPT16H DNAH6 SIX2 ATP6V1D SP5 ACOT2 ALDH1A2 GGH GDF5 NSMCE1 FAM20B ITGA2 COMMD9 H1-10-AS1 SFRP1 SGTB LYSMD1 LRFN2
CDKN3 CREG1 EXOSC5 CTTN EEA1 DPY19L2P2 BPGM FBLN2 HAUS5 COL4A4 C8orf33 SRCAP ROR2 HEYL ZBED8 MICAL3 PLEKHG5 PSMD5 RAD51C CFAP70 WDFY3 PPIC UBE2D1 C15orf40 FYB2
NIF3L1 TNFRSF10C POPDC1 ENKUR ZNF717 JPH1 ANKIB1 TOP2A TESK2 ITIH3 CDCP2 LRWD1 CMC2 SAP30BP CCS TMEM154 STX18 TEX22 RPAP1 NPHS2 NHS MGC72080 AHSA1 ZFP14 ST20
RAB27B USP6NL ZCCHC7 CRTAC1 ZSCAN30 PDHA1 PXT1 POLR1A RBMXL1 RIDA VPS18 SLFN12L CFAP210 CR1L IRAG2 LRIF1 OSBPL1A ORC6 UTS2B LINC00467 SCARNA9L PTCD3 SPDL1 NDRG3 TAF13
PRP4K ZDHHC4 CAVIN3 RPS27A SNORD60 TNFSF12 GON7 GPR108 NPTX1 METTL25 VPS11 EFS IL7 TMEM38A ALG10B POLE2 RAD51 ZHX1-C8orf76 LOC100288181 ZNF165 SGPL1 FZD10 ABI2 ATP1A2 EMC7
RNF167 ZNF528 OSBP2 MIR4792 TRERF1 LUZP2 OR52M1 RCN2 RARS1 SYNJ2BP DNAJC14 PUM2 USP9X MERTK SFSWAP ERCC3 JAZF1-AS1 MKI67 EFCAB13 RNF121 NUF2 ASB1 TOMM70 POLR3F APEH
TDP1 CARD10 SLC25A46 TSGA10 TP53INP1 TARS3 PSMD13 PM20D1 APOBR MTHFR CEP41 KCTD19 FIGLA EFCAB7 EIF2A PRKCA ESYT3 THOC1 EFR3B IL13RA1 MKNK2 NAT16 TMEM69 LINC01465 LAG3
ACTB KCNA1 MIRLET7F1 CC2D2B SH3GL3 SHISA3 EMILIN3 SLC35D4 NAGPA GNMT HS3ST4 ZFP30 PPOX CLDND1 CHRDL2 GLP1R SLC67A2 H4C3 DNAI3 NOXA1 RIPOR2 CFAP45 CEP89 GULP1 TSSK3
BCS1L SZT2 NDUFB7 FRMD3 TNFSF9 SHROOM4 TRIQK CAMSAP2 UBE2D3 SLC38A10 CLIC3 B3GALT6 SYT2 INPP4B FOXM1 DISP3 COL27A1 RHPN2 BARD1 TTLL1 GLCCI1 BCL2L11 SUGP2 EDRF1 FBXW2
MTARC2 C14orf180 EPB41 MED7 TMEM263 LRRC25 RCAN3AS NKX3-1 ZNF767P NEURL4 TPPP H2AC17 SLC4A11 CD68 GOLT1B L3MBTL1 MIPEP VRK2 MSANTD2 FLNC PCIF1 PTCH2 LINC00028 CSF3 TMEM165
SGTA SLC18B1 SPSB3 RSPH4A NCAPD2 REL PLXNA1 TRAPPC5 MST1 PNISR USP51 ELOVL2 ECEL1P2 CAMK2N2 ANKRD36 SHQ1 KCND3 RTN4R HSD17B14 SUZ12P1 GLIS3-AS1 SLC16A12 MIR3618 ARL3 PCLAF
SRM HELZ ZNF398 QPRT NISCH FAM120A2P SLC16A10 MRPL38 KRIT1 GPR155 UNC5CL STC2 PLAAT3 MED19 SKA1 EIF2S1 MYORG TUBD1 ERP29 INTS5 ARHGAP33 LSM11 CDKAL1 KLC1 SLC35A5
ZNF440 SLC11A2 ZNF461 CFAP43 CARD16 FAM184B CCDC112 PSTPIP2 FIGNL1 CIRSR SNORA16A FRA10AC1 YIF1A DGKE HMCN1 HAMP UBXN2A NPAS1 LNPEP EFNB3 ZP3 MYL12A VTA1 TAF3 EPM2A
MMS22L SLC26A5 CERKL KIF21A SIPA1L3 CCDC62 ZNF671 LOC728175 SLC25A11 PIGK FIP1L1 SNORD65 NKX3-2 STXBP5 DYNC2H1 IFT122 MYLK PARP8 POLR2F EID3 FOXF2 MTFR2 CD200 TMEM214 RBM10
ZNF684 TEAD2 KCNMB4 FAM217B SLC25A51 PHYHIPL LAMB3 INAFM1 MIR22 HSF2BP DENR PP12613 GABRD ZNF774 LONRF1 PRSS27 CEP68 RCAN3 TUBB6 MRPL20 ISY1-RAB43 BASP1 HGS VEGFC MIR4482
SNORD68 CASC3 MIRLET7I DGCR5 RIPOR3 SNORA71D ANKRD6 CHST10 SLC9A7 PLA2G7 CACTIN-AS1 DERL2 CA5B NSMAF WFIKKN1 EML5 KHDRBS2 PIANP THSD7A NXN SHROOM2 NEK3 ENTPD3 SUV39H2 MIR1207
PTPN7 FOXO4 SLC26A7 LPAR3 CCNK WAPL PRELID1 POLA2 ACVR1 NFATC2 RNF32-DT ADORA2A-AS1 RPS6KB1 PLA2G12A ZNF568 XRCC1 SRP54 PACC1 C17orf75 RNF224 TRIM67 RFC4 TIMCC SNORD111B SDHAP3
PMPCA BHLHE22 COPS6 CYTH1 RANBP9 PSME4 MTREX SAMHD1 MTNR1A NHSL2 ZNF28 BAG4 OASL OPA3 KIAA1755 MFSD6L SLC7A7 CMSS1 MSX2 NIPAL4 GPR137C ZNF502 CISD2 MIR1284 SPC25
METTL26 BEND5 UQCRC2 CECR3 GP9 ZNF250 MIR4783 TERF2 MSH2 ACTN2 ZNF365 CNOT10 FAM227B CCDC39 GAS2L3 ACE ATP5MJ CHFR UGDH MT2A SNORD74 DUSP3 ASCC3 ALDH3A1 TBC1D7
MPHOSPH10 FBXL9P PALS1 SPTSSB GPRC5B CFAP58 NDE1 TMEM108 LRRC52 RHOT1 SP100 AHI1-DT NXPE2 DHODH MLNR METTL3 PFN4 ISX UBR7 MIR9-1 SCAP PPP2R3C YIPF3 SLC9B1 PRPF31
LINC00652 URB1 TMEM221 DLX1 DCXR BRIX1 VMA12 MDH1B SV2C ASRGL1 ATP6V1C2 ZNF425 SERAC1 B3GALNT2 RNF32 RFX6 ANKRD40CL COX11 NUDT3 TFPT ZFPL1 SAAL1 RAD54L MOV10 TGFB3
PARP16 THEM6 SNORA10 FDXR STARD10 CIBAR1 CHRM4 INHBE CHCHD2 CLYBL CA7 KY LOC100288842 ANKRD26 MSRA MIA3 TNFSF12-TNFSF13 MFN1 ZNF460 GJA3 EBF2 SAMM50 LCLAT1 APIP DNAL4
ETV3 ACSM3 BLVRA CEP104 ACP5 PRKG1 FGL2 THBS3 NEMP2 GTF2E1 ZNF880 NRG1 STUB1 BICDL1 RAP1GDS1 ADAM11 TANK SHISA4 EXT2 POLE4 STARD4 PCDH9 TPRKB RAET1K DUSP4
HACD4 LRRFIP1 PTF1A FBXO17 VPS4A WDR25 DONSON CCNQ MYH10 LOC100129620 REEP6 ZNF17 RHBDL3 LIN9 LIPT2 CRYGC HECTD4 LOC389705 MIOS FYTTD1 RIC1 ACAD11 PURG MIPOL1 LGI3
MIR3665 ACSF2 TMEM161A MRPL55 SNHG20 MELTF GTF2H5 EXOC7 RAB24 SVEP1 WDR11 ETNK2 SMPD1 TSPYL3 XPC MIR2682 ETFB INPP5F SEL1L3 ANAPC10 CHMP1B THAP5 ZNF146 ACTR3B RBPMS2
NFS1 MIR4733 SERBP1 EFNA4 U2SURP ZBTB37 ZNF75A NLN COL5A3 LOC284009 RABIF ACO2 RPS27L COL25A1 NTRK3 MYDGF RAD51AP1 ARFGEF3 SHC3 IGF2BP1 PSRC1 C3 TRAPPC2L ACACA SLC38A11
NECAP1 SMPD2 PSEN1 CEBPA ADAM19 LOC728739 UBB ZNF788P KCTD12 SIGLEC9 FCF1 STAR GPR27 RHOBTB1 ACCS ERGIC2 FLT4 NKAIN3 NEXN INO80 LOC100287036 PRRG4 LOC100506178 TMEM42 SRGAP3
RUBCN CPED1 HSPD1 MAP3K6 MYCNOS ANKRD42 SCO1 C19orf48P FRG1 ENAH ZNF214 GMEB1 ST6GAL2 PHOSPHO2-KLHL23 RAVER1 MAP6 ZNF93 ST7-OT4 PCOLCE2 CEBPB MMAB DSN1 WARS2 FJX1 PLCXD3
MIR760 TMEM116 NME7 HCG25 OMA1 LINC00520 SERP1 RSL1D1 MAX KCP SNAP23 RAB2B IFRD1 UTP14A COX6C HARS2 EEIG2 NUP58 INTS7 SLC7A10 RIPPLY3 YPEL1 LOC284023 SYP ELOVL7
GET4 FN1 GRWD1 RABEP2 WDR33 MSMO1 MOGS NT5DC2 KDM5B MZF1 CRELD1 LRRC61 PCBD1 PAQR8 SPAG5-AS1 SPATA2L GPATCH4 ARMH1 GID4 ARHGEF28 CCNF COPS9 TSLIG3A ABHD1 INTS6
NR4A2 SNX8 PDRG1 CTSC VILL MAP3K10 RBM20 FERRY3 TMEM117 RUFY4 ARHGAP19 RCL1 SECISBP2 ID2 NOP14 DOCK9 EDN1 EMILIN1 VGLL2 ZSCAN20 CCL20 ZNF252P RERG FAM161A TIGD7
NTSR2 POU2F1 NUP160 HAND2 DIRAS1 RECK CCBE1 MBD1 SPMIP5 IGFBP3 HNRNPH2 IGHMBP2 ZNF629 MIR3688-1 DHRS4-AS1 GAA CRAT LHFPL3 ZNF442 MRPL15 SEC16B RWDD3 ITPRID2 TBC1D8 B3GALT5-AS1
CRABP2 FBF1 CIP2A ACOXL TMEM200B COL15A1 COL13A1 LOC645513 TBC1D8B MXD1 ESCO1 GOLGA2 MALT1 NPL ZNF559-ZNF177 E2F5 SMIM19 ZSCAN22 GPATCH11 C14orf132 TIGD6 SNORD50A RNF139 VTRNA2-1 CREG2
ZFP37 PARP2 BICD1 FLJ36777 FAM216A HIBADH OBI1 FLNA MED26 WARS1 ERCC6 ALX4 SFXN4 AAR2 CYFIP1 ZBED1 DNAAF9 PARPBP KRABD5 CCN3 TFRC SEC61B DYRK3 SMC5 CDC7
TLR2 ARID3A FOXH1 DFFB PAK1IP1 EBP FRMPD1 SDR42E1 GLI3 SCP2 CD177 DIDO1 SLC38A9 ZNF32 PATL2 SLC2A12 AURKA AP3B1 MAP6D1 JUN MRTFB HSPA4L MED22 KSR2 KCNN2
BRIP1 MIR27B LLPH TMOD2 MIR1304 PRORP HENMT1 TYW3 NEU1 NSUN5 TMEM91 MX2 MOGAT2 PLK5 COL4A3 TRIAP1 NOL9 NIPSNAP2 MARCHF8 CABP7 CALM1 CHRD ZBED5 FHOD3 DUT
TMEM255B FAM149B1 PIP4K2B CACNB1 SLC66A3 XPO4 GPR158 FRAS1 AIDA CCDC82 NCOR1 RAB11FIP4 CYP4F11 COMMD3-BMI1 DNAJC3 ALG2 RASA1 FBXW8 CYP2J2 LYRM9 TMEM229B GPX8 ENPEP JAM2 HSF4
REV1 ZNF565 DGCR6 PIGW DCBLD1 SIM2 SYBU APOE DBF4B GRK5 MOB4 SVBP SH3GL2 CERCAM C9orf43 SNORA63 KCNJ5-AS1 COL21A1 KLHDC1 LINS1 POP1 CFAP299 NKAIN4 RBM47 IRX5
ZNF532 SMIM20 FA2H NRG3 CUTC SYNGR4 TMEM61 GJC3 DCAF13 ISL1 ELAPOR1 MAP2 DHRSX

Gene set: H3K4me1_Colonic Mucosa
